Transcription factor: TSHZ3 (teashirt zinc finger homeobox 3)
Species: Homo sapiens
Database: DoRothEA, low-confidence levels D and E
Confidence scale: A (highest, curated) to E (lowest, predicted from motifs or co-expression)

Confidence E, positive mode of regulation (1020):
AADAT, ABI2, ABI3BP, ABL1, ACTA2, ACTB, ACTG2, ACTN1, ADAM12, ADAM19, ADAM33, ADAMTS10, ADAMTS12, ADAMTS7, ADAMTS8, ADARB1, ADCY2, ADCY3, ADCY5, ADGRA2, ADGRB3, ADGRL2, ADRA2A, AEBP1, AFAP1,
AFAP1L2, AGPAT4, AGRN, AHR, AKAP12, AKAP6, AKT3, ALDH1A3, ALDH1L2, ANGPTL2, ANKDD1A, ANKH, ANKRD10, ANKRD40, ANKRD53, ANKS1B, ANO1, ANO6, ANTXR1, ANXA1, ANXA5, ANXA6, AOC3, APBB1, APBB2,
APOL1, AQP1, ARAP3, ARHGAP15, ARHGAP21, ARHGAP23, ARHGAP6, ARHGEF10, ARHGEF17, ARHGEF2, ARHGEF25, ARHGEF40, ARL10, ARL13B, ARL4D, ARMC9, ARMCX1, ARMCX2, ARMCX3, ARSI, ARSJ, ASAP1, ASAP2, ASAP3, ASB2,
ASPN, ATP11C, ATP2B4, ATP8B2, AXL, B3GALNT1, B3GNT9, BACE2, BAG2, BATF3, BCHE, BCL2, BCORL1, BDH1, BEGAIN, BEND5, BEX3, BEX4, BGN, BHMT2, BICC1, BICD1, BICD2, BIN1, BMERB1,
BMPR1A, BMPR1B, BNC2, BOC, BOK, BRSK1, BST1, BTBD19, C1orf198, C1orf216, C1orf54, C1R, C1S, C22orf39, C2CD2, C3orf70, C7, C8orf88, CACNA1C, CACNA1H, CACNA2D1, CACNB3, CADM2, CALD1, CALHM2,
CALU, CAMK1, CAMK1D, CAMK2A, CAMK2N1, CAMKK1, CAMKK2, CAPN5, CASC3, CAV1, CAVIN1, CC2D2A, CCDC102A, CCDC136, CCDC149, CCDC74A, CCDC8, CCDC80, CCDC92, CCND2, CD81, CD99, CD99L2, CDC42BPA, CDC42EP3,
CDH11, CDK14, CDON, CDR2, CELSR2, CEP112, CEP170, CEP85L, CERCAM, CFAP36, CGAS, CHD3, CHN1, CHRD, CHRDL1, CHRM2, CHST10, CHST11, CHST15, CHSY1, CLEC11A, CLIC4, CLIP2, CLIP3, CLMP,
CLSTN3, CMKLR1, CMTM3, CNN1, CNN3, CNRIP1, CNTN1, CNTN2, CNTN4, CNTNAP1, COL12A1, COL14A1, COL15A1, COL16A1, COL1A1, COL1A2, COL3A1, COL4A1, COL4A2, COL5A1, COL5A2, COL6A1, COL6A2, COL6A3, COL8A1,
COL8A2, COLEC12, COPZ2, CORO1C, CORO2B, COX7A1, CPE, CPED1, CPQ, CPXM2, CRABP2, CREB5, CRMP1, CRTAP, CRTC3, CSGALNACT1, CSGALNACT2, CSPG4, CSRP1, CTNND2, CTSK, CTSO, CTXN1, CXCL12, CYBRD1,
CYGB, CYP1B1, CYRIA, CYS1, CYTH3, DAB2, DACT1, DACT3, DAPK1, DBN1, DCBLD2, DCHS1, DCLK2, DCN, DDAH2, DDR2, DENND2A, DENND2B, DENND5A, DES, DGKI, DIP2C, DIPK2B, DISC1, DKK3,
DLC1, DLG4, DLGAP4, DMD, DNAAF9, DNAH10OS, DNAJB5, DNAJC18, DNALI1, DOCK1, DOCK11, DOK6, DPT, DPYD, DPYSL2, DPYSL3, DSEL, DSTN, DTX3, DTX4, DUSP6, DYSF, DZIP1, DZIP1L, EBF2,
EBF4, ECHDC3, ECM1, ECM2, ECRG4, EDNRA, EEIG2, EFEMP1, EFEMP2, EHBP1L1, EHD2, EIF4E3, EIF5A2, ELK3, ELOVL4, EMILIN1, EML1, EMP3, ENG, ENO2, ENPEP, ENTPD1, EPB41L2, EPDR1, EPHA3,
ETS1, EVC, EVC2, EXT1, FAM110B, FAM124A, FAM131B, FAM171B, FAM20A, FAM20B, FAP, FAS, FAT4, FBLIM1, FBLN5, FBLN7, FBN1, FBXL2, FBXL7, FBXO17, FCGRT, FCHSD1, FCHSD2, FER, FERMT2,
FES, FEZ1, FGD1, FGF13, FGF2, FGF7, FGFR1, FGL2, FHL1, FHL3, FILIP1L, FKBP10, FKBP7, FKBP9, FLI1, FLNA, FLNC, FLOT1, FLRT2, FMNL1, FMNL2, FMNL3, FMOD, FN1, FNBP1,
FNDC1, FOXC2, FOXD1, FOXD2, FOXF1, FOXF2, FOXL1, FOXP1, FRMD6, FRZB, FSCN1, FSTL1, FXYD6, FZD1, FZD2, FZD7, GABBR1, GAL3ST4, GALNT16, GALNT17, GAREM2, GAS7, GASK1A, GASK1B, GBP2,
GDF11, GDI1, GEM, GFPT2, GFRA1, GJC1, GJC2, GLI1, GLI2, GLI3, GLIPR1, GLIPR2, GLIS2, GLIS3, GLRB, GLT8D2, GNA12, GNA14, GNAI2, GNAO1, GNAQ, GNAZ, GNB4, GNB5, GNG2,
GOLIM4, GPC3, GPC4, GPR153, GPR161, GPR173, GPR176, GPR26, GPX8, GRB10, GRIK5, GSDME, GUCY1B1, GYPC, HAND2, HDAC7, HDAC9, HDX, HECTD2, HEPH, HEYL, HGF, HHEX, HHIPL1, HIC1,
HMCN1, HNMT, HOXB2, HPSE2, HRH1, HSPA12A, HSPB6, HSPG2, HTRA1, HYCC1, IFITM1, IFNGR2, IGFBP2, IGFBP4, IGFBP7, IL17RD, IL33, INHBA, INPP4A, INPP5D, INTS6L, IQGAP1, IRAG1, IRS1, ISLR,
ITGA1, ITGA7, ITGA9, ITGB3, ITGBL1, ITIH5, ITPKB, ITPR1, ITSN1, JAM2, JAM3, JAZF1, JCAD, JPH2, KANK2, KCND1, KCNE3, KCNE4, KCNH2, KCNIP3, KCNJ8, KCNMB1, KCNMB4, KCNN3, KCNT2,
KCTD10, KCTD12, KIAA1614, KIAA1755, KIF3C, KIF7, KIRREL1, KITLG, KLF12, KLHL23, KLHL29, KLHL42, KLHL5, L1CAM, LAG3, LAMA4, LAMB2, LARGE1, LARP6, LATS2, LAYN, LBH, LDB2, LDOC1, LGALS1,
LHFPL2, LHFPL6, LILRB2, LIMA1, LIMS2, LINC02693, LIX1L, LMOD1, LOXL1, LOXL2, LOXL3, LPCAT1, LPCAT2, LRCH1, LRCH2, LRFN5, LRP1, LRP12, LRP3, LRRC4C, LRRK1, LRRN4CL, LSP1, LTBP1, LTBP2,
LTBP3, LTBP4, LUM, LURAP1L, MAGED2, MAGEH1, MAMLD1, MAN1C1, MAOB, MAP1A, MAP1B, MAP4, MAP6, MAPK4, MAPK8IP1, MARCKSL1, MARVELD1, MAST2, MATN2, MCAM, MDGA1, MDK, MEF2C, MEIS1, MEIS2,
MEIS3, MEOX2, METTL24, MEX3B, MFAP2, MFAP4, MGP, MID1, MINDY4, MKX, MLXIP, MMP16, MMP2, MN1, MOXD1, MPDZ, MPP2, MPPED2, MPZL1, MRAS, MRC2, MRGPRF, MSN, MSRB2, MSRB3,
MTCL1, MTCL2, MTSS2, MXRA7, MXRA8, MYH10, MYL9, MYLK, MYOCD, MYOF, NAALADL1, NAB2, NACAD, NAV1, NBL1, NCALD, NCAM1, NCAM2, NCKAP5L, NCS1, NDE1, NDN, NECAB1, NEGR1, NFATC1,
NFATC4, NHS, NHSL2, NIBAN1, NID2, NLGN2, NME4, NME5, NOD1, NOL4L, NOTCH3, NR2F1, NR2F2, NRIP3, NRK, NRP1, NRP2, NRSN2, NRXN2, NT5E, NUDT10, NUDT11, NUMBL, NXN, NXPH3,
OAF, OGN, OLFML1, OLFML2B, OLFML3, OSBPL10, OSBPL5, P3H1, P3H3, P4HA3, PABPC5, PAK3, PALM, PAM, PAPLN, PARD3B, PARVA, PARVB, PCDH18, PCDHB10, PCDHB12, PCDHB14, PCDHB15, PCDHB6, PCDHB7,
PCDHB9, PCDHGA7, PCOLCE, PCYT2, PDE1A, PDE1C, PDE5A, PDE7B, PDE9A, PDGFA, PDGFC, PDGFRA, PDGFRB, PDGFRL, PDIA5, PDLIM3, PDLIM4, PDLIM7, PDZD4, PDZRN3, PEA15, PEAR1, PEG3, PGF, PGM2L1,
PGR, PGRMC1, PHF19, PHLDB1, PHLDB2, PHLPP2, PIEZO2, PIP4K2A, PIP4K2B, PIP4P2, PIP5K1C, PKD2, PKDCC, PKIG, PLA2R1, PLAGL1, PLAT, PLCB1, PLCB4, PLEKHA2, PLEKHA4, PLEKHG2, PLEKHH2, PLEKHO1, PLEKHO2,
PLPP7, PLPPR2, PLS3, PLSCR4, PLXDC1, PLXDC2, PLXND1, PMEPA1, PMP22, PNMA1, PNMA2, PNMA8A, PODN, POGLUT2, POMGNT2, POPDC1, POU6F1, PPP1R12A, PPP1R14A, PRAF2, PRDM5, PRDM8, PRELID3A, PRELP, PRICKLE1,
PRICKLE2, PRIMA1, PRKAR2B, PRKCA, PRKD1, PRKG1, PRNP, PROS1, PRR16, PRRT2, PRRX1, PSIP1, PTCH2, PTGFR, PTGFRN, PTGIS, PTGS1, PTK7, PTMS, PTN, PTPN14, PTPN3, PTPN9, PTTG1IP, PXDN,
PXN, PYGO1, RAB23, RAB31, RAB32, RAB34, RAB3IL1, RAB8B, RAB9B, RAI1, RAI14, RAI2, RARRES2, RASA3, RASGRF2, RASL12, RASSF2, RASSF8, RBFOX2, RBFOX3, RBMS1, RBMS3, RBPMS, RCN3, RECK,
REEP2, RERG, RFTN1, RFX8, RGL1, RGMA, RGS10, RGS2, RGS4, RGS5, RHBDL3, RHOJ, RHOQ, RILPL1, RILPL2, RIMKLB, RIN3, RIPOR1, RNF130, RNF150, ROR2, RRAS, RTL5, RUNX1T1, RUSC2,
RYR2, S100A6, S1PR3, SACS, SALL2, SAMD4A, SCARA3, SCARF2, SCD5, SCG5, SCHIP1, SCN1B, SCN7A, SDC2, SDC3, SEC24D, SEMA3A, SEMA3B, SEMA3C, SEMA4C, SEMA6A, SEPTIN11, SEPTIN5, SEPTIN6, SEPTIN7,
SEPTIN8, SERP2, SERPINB9, SERPINE2, SERPING1, SERPINH1, SFMBT2, SFRP4, SGCA, SGCB, SGCD, SGCE, SGIP1, SGTB, SH3BGRL, SH3PXD2A, SH3PXD2B, SHANK1, SHF, SHFL, SHISAL1, SIPA1L2, SIRPA, SKI, SLC12A4,
SLC12A7, SLC16A2, SLC16A4, SLC22A17, SLC26A10P, SLC26A11, SLC37A3, SLC4A3, SLC8A2, SLCO3A1, SLFN11, SLIT2, SLIT3, SMAD9, SMARCA1, SMIM10, SMOC2, SMTN, SNCA, SNCAIP, SNED1, SOBP, SOD3, SOX8, SPACA6,
SPARC, SPART, SPATS2, SPEG, SPIN1, SPRED1, SPRED2, SPRY1, SPRY4, SPTAN1, SPTBN1, SPTBN4, SSBP2, SSC5D, SSPN, ST3GAL2, ST6GALNAC5, ST8SIA1, STARD13, STARD3NL, STARD9, STAT5B, STING1, STK33, STMN3,
STON1, STX2, STXBP1, SULF1, SULF2, SV2A, SVEP1, SVIL, SYDE1, SYNGAP1, SYNPO, SYPL2, SYT11, TBC1D1, TBC1D2B, TBX18, TCEAL2, TCEAL7, TCF21, TCF4, TCF7L1, TDRP, TEAD2, TEAD3, TENM3,
TFE3, TGFB1, TGFB1I1, TGFB2, TGFBI, TGFBR1, THBS4, THY1, TIE1, TIMP1, TIMP2, TLCD5, TLE2, TLR5, TM7SF2, TMEM119, TMEM158, TMEM176A, TMEM176B, TMEM200A, TMEM200B, TMEM233, TMEM240, TMEM35A, TMOD2,
TMSB4X, TNFSF12, TNRC18, TNRC6C, TNS1, TNXB, TOX, TPBG, TPM1, TPM2, TPM4, TPST1, TRAF5, TRIB2, TRIM22, TRIO, TRO, TRPC1, TRPC4, TRPM3, TRPS1, TSHZ2, TSPAN11, TSPAN18, TSPAN2,
TSPAN9, TTC23, TTC28, TTC7B, TUBA1A, TWIST1, TWIST2, TWSG1, TXNDC15, UAP1L1, UBE2L6, USP11, UST, VASH1, VAT1L, VAV2, VCAN, VGLL3, VIM, VSTM4, VWA1, WFDC1, WFS1, WIPF1, WWTR1,
ZBTB4, ZBTB47, ZC3H12B, ZCCHC18, ZCCHC24, ZEB1, ZEB2, ZFP36L1, ZFP92, ZFPM2, ZFTA, ZHX2, ZNF385D, ZNF423, ZNF503, ZNF516, ZNF518B, ZNF71, ZNF853, ZYX
